Organism: Homo sapiens
Source: KEA3, STRING.bind library
Content: physical partners from STRING

Interacting proteins (78):
CCNB1 CCNB2 CCNC CCNH CCNK CCNL1 CCNL2 CCNQ CCNT1 CCNT2 CDK1 CDK10 CDK11A CDK11B CDK19 CDK2 CDK4 CDK5 CDK6 CDK7 CREBBP EP300 FAM120B HELZ2 HERC2
HNRNPF KAT2A KAT2B MAML1 MAML2 MAML3 MAMLD1 MED1 MED10 MED11 MED12 MED12L MED13 MED13L MED14 MED15 MED16 MED17 MED18 MED19 MED20 MED21 MED22 MED23 MED24
MED25 MED26 MED27 MED28 MED29 MED30 MED31 MED4 MED6 MED7 MED8 MED9 MMACHC NCOA1 NCOA2 NCOA3 NOTCH1 NRIP1 PPARG PPARGC1A PPARGC1B RBM14 RBPJ RXRA SFN
SNW1 THRAP3 USP7

Kinase: CDK8 (cyclin dependent kinase 8)
